Gene set: H3K27me3 CD14-positive monocyte hg19 (part 2 of 2)
Species: Homo sapiens
Database: Enrichr library ENCODE Histone Modifications 2015
Set type: genes marked by a histone modification in a cell type, from ChIP-seq
Resource: http://genome.ucsc.edu/ENCODE/downloads.html

Genes, continued:
FGB GCKR PARD3B MIR4533 TLX1NB CD8A NOBOX KCTD8 CA11 BCRP2 OLIG3 PTPRO APOO CABLES1 PSMG2 GABRA5 SAMD4A DISP3 HDDC2 ADRB3 GOLGA8B ENOX1 HAPLN1 PTK7 ZNF287
DPP6 CIBAR1-DT TMEM74 TCEAL9 ST8SIA5 IGFBP2 TMEM151A TDRP PCDHB9 CDH7 PRMT8 DGKK RXFP3 PNMA8A COL8A1 TGIF1 PRKG2 AQP4-AS1 RESP18 PTGES TRPM8 ADGRA3 RBFOX3 OR6B2 TBC1D8B
CTSF NAGS TAF4B NMRK2 ZNF300 SOX14 COL1A2 PLK5 LOC728978 ADORA2A-AS1 CBARP ATP8B5P GPRC5C DLX3 KCNC1 MIPOL1 OR4M2 NLRC3 TMEM121 MARCHF11 CACNA1G ZFYVE9 PDGFD MLC1 GLYATL2
SLC25A52 UPF3B LOC283683 C2CD4A COL15A1 BAAT BTC PFN3 TMEM26 KCNK1 FRG2B NFATC2 CLDN9 SAMD7 C2CD4B ZNF177 NEIL1 NKX2-5 FEZF1 TPBG CACNB2 MID2 OLFM2 OLFML2B PCDHGA5
FILIP1 SLC38A3 SLC17A6 LOC554223 TMEFF2 B3GNT4 LOC100288974 OR10T2 MAP6 EPHA7 WT1 WDR72 ALK DPY19L2 C1QTNF4 CDHR1 RBP5 ABCC8 PDE1B PRSS12 LAMB1 CLDN25 NPY PODXL CSMD1
PABPC3 SLC6A5 SPP1 PIANP TRPC6 KLRC2 WFS1 TACC1 CAPN13 FAM30A MYH8 HMHB1 KCNK3 STEAP2 DNAH12 MIR2682 LOC100507389 DKFZP434A062 SLC34A2 COL6A3 RRAD PCDHGB3 ANO3 PF4 DTX1
SLC9A2 PDGFRL NR2F2 GNG13 VGLL3 NPAS3 ARHGEF7 CABP7 RAI14 CROCC SOCS2 ARMC8 ZNF695 MIR124-3 CLDN7 DLX6-AS1 NUAK1 HORMAD2 SLC24A2 HAND2 LIN28B MIR375 LTK WEE2 NOL4
EML6 GPR101 CDKN1A CAV1 CXXC4 TCERG1L JPH1 SCNN1B CYP4F22 ILDR2 SOWAHB GPR149 OR11H4 TEKT1 TUSC1 PITPNM3 CYP24A1 SCAMP5 TPD52L1 CHGA TACSTD2 PAPOLB APOE ZNF570 HAS2
DOK7 MGC14436 ANOS1 OR51D1 DNMT3A CPLX2 SACK1A MND1 PPARGC1A LOC154860 MIR4683 GRP MIR3197 BCO1 SAA2-SAA4 CDH1 SLC38A1 PKP2 SLC16A2 LOC100129662 KIAA1614 PDE4B CFAP74 SAA4 ENPP5
CEP112 C9orf50 BMP6 FA2H OTOP1 ZNF729 MAPK4 TMEM132C PI4KA RAB27B CNN1 ETV1 LSM3 KRT10 ATP6V0E2 HAPLN2 IGF2 IRX3 CLDN15 TMEM25 TCP11 FMOD GPX8 LOC729970 TCEANC
P2RY6 CGNL1 SIX4 DIAPH2 MIR4783 ALDH7A1 GRB10 HSD52 OR10R2 MELTF SMTNL2 MYO1B GUCY1B1 SLC25A48 TFAP2E IL20RA EMCN MIR23C SH3RF2 FOXB1 FCGRT ANO2 ELAPOR1 GUCY1A1 RNF39
MAP7 MCTP1 BSPRY KCNA5 LOC100287846 PANK1 OR8B12 CHRM4 LPAR3 MAP9 UCN LOC728392 MIR3167 PZP2P MIR4492 FAAH2 CCDC3 SLITRK2 CNTN2 DCBLD1 PAH PRDM8 FOXD2-AS1 ETV4 SLC7A10
ZCCHC18 LOC100144604 NLGN4X TFF3 ZNF214 RORB GSC SLC39A14 SCRN1 TTLL6 C3orf52 LOC440461 SPON1 LOC100505545 VPREB1 LOC100128593 TIMP3 OR13J1 NPDC1 DCLK1 SELENOV ADAMTS16 NDN LARGE2 LRRC15
CRYGN ANKMY1 GATA3 NXPH1 CDH12 LOC404266 ZPBP2 RNF208 STOX2 C6orf141 ABLIM2 SDK2 MEIOB PRAMEF11 ANKRD20A11P DAPL1 CLIC6 GSPT2 RDH16 CNTN4 POU2AF1 INHBE KLF8 GPRC5B DNAAF3
VIPR2 COL5A1 ADGRG6 SRRM4 LOC728739 MIR548F3 BAIAP2L1 PRAC1 CSF1 LOC401074 ANKRD36BP2 TSPEAR ITIH2 POPDC1 CRAMP1 OR6K2 NBPF1 AHSG TMEM132D DPF3 LOC729911 GJA4 FIBCD1 GDAP1L1 LINC00472
OTX2 AOX1 APOD TTC38 SACM1L MYH14 CLRN3 CHRNA4 MYBL2 ACBD7 TPM2 MEOX2 SMOX SLC66A1LP RARB TMEM204 TBX15 GPR68 CHGB RBM11 ITGA7 OFD1 CCNI2 OGDHL ALOX12
MYBPC1 TRO MYO5C NDP PLCB4 CARD11 WNT5A SPZ1 MTMR7 PARVA COLGALT2 SAMD14 FSCN1 ZNF282 KIRREL3 ODAD2 CHAT LRATD2 PRRT4 HSPB8 PGR RFX4 CCDC180 SLIT2 NINL
BAGE5 BOLL RBFOX1 CD38 SYT2 UNG FZD10 KCNA6 GPR25 NRXN1 CXCL5 BCAM TMSB15B ZFPM2 SLC22A17 ZC3H15 CLSTN3 KRT6A LOC100507043 ZNF418 GLRA3 SVEP1 ZFYVE28 MIR4475 CRYGD
PKP1 CNGA3 SCGB1D2 FKBP10 TPD52 SSUH2 GCM2 SPATS2L LOC154872 SV2B AJAP1 PLVAP UGT3A2 ST6GALNAC5 WNK4 SLC47A1 USP13 PCDHAC1 LMO3 UCHL1 ZNF704 WFDC11 BICD1 BBC3 PLXNA4
PDGFRB CHAD RECK ZNF532 EPB41L4A-DT CHRNB4 RTN4RL1 KCNJ8 CT83 SCGN NEUROG3 CCL8 MIR100HG KCNK4 MXRA8 GADL1 DMWD KIF19 LOC407835 CCKBR ITGA2 EPHX2 LMX1B RXRG LEUTX
GCOM1 ERAS MRGPRG NOTCH3 RNF182 GIPC3 TLCD4-RWDD3 STAC CCDC78 ARVCF DRC1 NPW CAMK4 PTPRF ITGA8 COPZ2 HID1 SFRP4 CATSPERB OR6N2 CAND2 OR56B4 DSC2 SPARC DDIT4L
ROR1 PLTP GSTA7P PLCXD3 TRIM54 NKX1-2 TNFSF9 POM121L2 DDAH1 GSX2 SLC35G1 NEK3 RGS7 TMEM60 SOSTDC1 INHBB LOC143188 EVC2 HSPA4L SPRNP1 SATB2 IL17D PGLYRP1 PRDX2 HTRA4
CRX CD34 LOC386597 EZH1 UTS2R ERG PTGDR2 ANKRD20A5P LOC100128977 PNOC KLHL31 NRN1 NPFFR2 SNORD25 RORA TLX3 LOC654342 ADCYAP1R1 RHBDL1 JAM2 TMC7 KREMEN2 TTLL10 LRRC36 SPATA31F1
CDH22 CA12 NHSL1-AS1 MIR1203 RBPJL MIR1253 TMEM114 INA ZBTB8B ALPL BIVM STRBP FGF9 CIMIP4 HAND2-AS1 HTR2A TSPAN19 TUBB4A LOC286186 MIR4488 LOC91149 CHPF MRGPRG-AS1 AVPR1A PCDHB6
CDH13 ANKRD65 TSPYL5 HS3ST4 GRHL2 MGARP CFAP47 ERVMER34-1 CCDC50 MAOB MIR4520-1 CD1B ETNK2 DOK6 LOC389043 SLC35F4 ADAMTS1 IL17F STXBP5L MIR609 GPR156 C4orf36 PRSS35 MIR3150A ARID3C
GIPC2 ATP10A ZACN CYP2F1 ATOH8 LOC100507218 CLDN6 LY6G6C ROS1 MIR1298 TMPRSS3 DNAI2 MYRIP TENM4 GPD1 FADS6 PTPN14 FCRL3 BCL7A TMTC1 GULP1 KLK10 LOC389033 TRIM46 ACSL6
FBXO21 IKZF3 ADGRB2 LURAP1L LOC100129620 MARCHF1 PCDHA3 CRH SNX16 HES5 ZNF718 UNC5C PDLIM4 CPXM1 ATP1B2 CCDC178 MIR150 LINC03042 FAM163A LOC100130155 ARL10 ANXA3 LOC283038 LY6E-DT IL15RA
FGF17 LPL PLD5 COL4A3 EDAR LINGO4 GRIN2D TLE2 ESRP1 PAWR C8A FUT2 KDM4C ADRA1D VTRNA1-3 SLC6A20 LOC100287879 COL5A2 ERC2 NME9 PRRT2 LOC100132781 SASH1 HTR6 PROX1
OXCT2 SLC7A2 KCNQ4 PCDHB14 LYPD5 PXMP2 LOC100507421 HSD17B14 MGAT5B CACNB3 SLC7A4 ZNF663P UPK1B FNBP4 GTF2IRD1 PRSS22 ZNF827 DNMBP LHX5 PODXL2 GPC6 CAPN5 GAP43 LINC01558 GRM1
RBMXL2 PCDHB7 EDARADD GRHL3 GALNT15 FOXD4L6 HMX2 TEX26 PPP1R36 HDAC9 CHRNA5 LOC100506178 PCDHB8 PEPD C11orf40 FAXC LOC100132891 ASCL1 BCAR3 CACHD1 INTS4P2 IFITM5 PKHD1L1 LOC284648 PPP1R9A
CIMIP6 SLC35G2 IGFN1 SEMA3F NACAD DBNDD2 SLC6A7 IGFBPL1 DHH SEPTIN9 RASL12 RASL10B TRIM9 TRHDE BATF3 BEX1 SLC25A21 LINC00593 IQCJ-SCHIP1 MT3 CRYBA2 MKX OXT DKK2 HPSE2
MESTIT1 WTIP CADPS2 PDILT RSPO3 CHST3 BCAN FGF20 NOVA2 LOC653486 TSHR ELMOD1 PPIC LOC645166 SDR42E1 RAB11FIP4 BHLHA9 MMP24 TMEM44 IL36RN UGT1A5 P3H2 CNRIP1 GMNC RPP25
ISOC1 TSC22D3 SHISA6 CILP2 PTH2R AK1 SLC12A2-DT SPACA1 GAB4 PGM5 SLC45A3 LRIG3 KRTAP4-1 EFCAB10 KCTD19 LOC644714 RYR3 MORC4 P4HA2 LARP6 GRIN2A OR6C74 SFTPC PRR35 CRB3
TMEM240 MIAT ATCAY SSPN APCDD1L GSC2 COLCA1 DMRTA1 NMU FOXL1 PIEZO2 AFAP1L1 ROR2 FZD8 ACTL6B KLHL13 MIR9-1 HBM MIR1258 KLHDC8B FCN2 NAP1L2 PYGO1 CEP170B LOC100507410
TCEA3 DPYSL2 MIR3663 ALPI PVR CDC42BPG SLC9A5 AGTR1 ZNF473CR DYDC2 CHL1 SLCO2A1 ARHGEF10L INTS4P1 PROKR2 NFASC COL19A1 MAB21L1 RGS6 ZMYND11 LOC728613 KLK2 CNIH3 CA3 ALDH5A1
RHOBTB3 PGM3 SMIM43 LAMA3 EVI5 TMEFF1 ATAD3C RAB11FIP5 LOC100128640 TEKT3 SEZ6 DLL3 PARD6A CXCL14 LOC100130015 C12orf42 SLC35F1 CRISPLD2 NMNAT2 GXYLT2 AVPR1B DOCK1 LGR4 CHRDL1 FERD3L
CACTIN-AS1 FAM174B MIR3648-1 GABRG1 MAGI1 FOXD4 LOC100628307 TMEM145 AIPL1 CIZ1 PCDHGA1 GPRIN2 NLRP14 PIWIL2 TMEM176B LOC100652739 ZIM2 TOP1P2 PRX MIR4508 CTLA4 GPC5 MYOM3 PRELP MIR596
MDFI LOC100128993 GGT7 CA7 BCL2L10 HSPB6 NPR2 PIK3R3 FOXQ1 NPPC LOC283392 ZNF503-AS1 HTR3B MRGPRF PPM1E GPC4 KIF26B LANCL3 COL9A3 PDZRN3 FBXO27 MORC2-AS1 PLLP MIR4472-1 CDH10
GRIN3B CSRNP3 ALOX15 DIPK1C GDF15 ANK2 PLEKHA7 LINC00485 RIPK4 NKX2-3 HS3ST2 NIPAL1 SOX7 ARMCX2 PTPRD THSD1P1 ZNF536 LRRFIP1 LOC100287616 FAM20A GLRA1 SERPINH1 MIR3978 LOC201617 SLC6A11
CDH4 HMGA1P7 LOC494141 CYP2E1 ZNF793 MGC12916 LOC254099 GP6 SYTL2 CD9 LOC284798 SYT5 TYMS ARC GPRC5A PI16 LRRTM1 KIF7 MIR4664 CCDC177 B3GNT7 CFAP276 FRG2C LHX9 BSND
MMP16 OR9K2 SYCP1 SNORD114-22 ASS1 ZFHX4 KIT SYT12 ST8SIA6 CPN1 DCHS2 NPAS4 NPTX1 MAP3K9 PRECSIT DIO3 LOC146513 DSG3 LITAF SNX31 KCND3 CFAP65 MFAP2 ZNF876P PALD1
ZIC4 CLUHP3 SYNPR HABP4 MEIS3 ACADL SAMD5 ARSJ GNG10 SKOR1 GALNTL6 LOC442421 RAP1GAP FAM171A2 MIR1193 CNTN1 TMEM181 LOC643733 NIM1K PTCHD3 RPL15 PRR5-ARHGAP8 BTN1A1 C16orf82 CIART
UTS2B RPS6KA2 CDC50B VASH2 SCN9A AWAT2 ZNF595 SHCBP1L SLC8A2 ATP8B1 TPPP PCOLCE2 SCIN PSD2 CHD5 CAMKV GREP1 TPPP3 FEZ1 GLTPD2 SYNDIG1 SPTSSB VWA5B1 CHST6 SPANXN5
ZNF667 COL1A1 CCDC140 C1QL2 KRT8 THPO ERN2 ALDH1A2 CCDC60 PRRG3 ZNF365 SGPP2 TRAM1L1 ZCCHC12 SP8 SLC16A14 FGF19 RSPH4A TTC22 IQSEC1 SLC24A4 PPP1R2C APLNR ZPBP OR10A7
GLB1L2 TMEM200C MIR138-1 PTPRT PCDHGA10 PAX3 PIP CFAP298 PCCA KCNE4 MYO1C MTMR6 ACE DONSON PIP5KL1 TRPC5 P3H4 SLC13A5 BNIP3 DKK1 SMCR5 CLVS2 LINC00473 ALOX15P1 MIR483
TRMT13 CCDC92 ME3 SLC22A31 SEC14L2 GJA1 NR5A2 RPRML PYCR1 F11 EN1 CNTN5 SORBS1 KAAG1 FHIP1A DSCAML1 A4GALT ESM1 CKMT1B PGM5P2 PCDH7 COL6A6 LOC100131176 ST6GAL2 KAZN
C1QTNF12 ARHGEF3 MRC2 BRF1 MIR193B PRICKLE4 GSX1 CTNNA3 FLJ41484 MADCAM1 RASSF9 LIF RUBCN LOC144481 CDKL5 B3GALT5-AS1 CFAP144 MIR4684 MIR129-2 NRK TBCCD1 GFRA3 RELN GNAL OPHN1
OCLN C1orf56 ZNF280B TNFRSF18 LRRC4C MIR3189 NANOS1 LOC100130581 SNORD114-3 GPR135 PCDH20 PRRX1 DHX29 FHL1 PCDHA7 SPTBN4 HPN MGAT3 MIR4788 PSEN2 STRIP2 TMEM190 TTLL4 SRSF8 LOC645355
MARCHF10 CNPY1 ARHGDIG LOC255167 LRRC2 PLAU MORF4L2 RAB26 PP12613 CBLN2 LOC100507055 NIPAL4 SLC24A5 PIP5K1B APP PCDHB2 TBC1D12 CFAP95 TMEM178A GLUD2 CCDC197 B3GAT2 PRR18 IFNLR1 C10orf67
CCDC63 C11orf87 GLS2 ZNF662 POGLUT2 TF AQP3 CHRNA3 CACNB4 ADAMTS8 COX4I2 NME5 KCNH4 RSPH6A KCNN1 TSEN54 LPAL2 MET ANKRD45 TAC1 MAP2 MATK KBTBD11 OR2K2 PERM1
LOC392232 PCDH18 MIR34B OR8S1 PLCD1 JAM3 AGMAT ATP7B FAM186A IRX2-DT LOX SYTL4 LIN28A MYCNOS LOC100652759 LOC100288911 SLC12A8 HSPB2 PRICKLE2 PAK5 LAYN SCN5A SNORD114-6 HAND1 NETO1
LOC646278 ROCK1P1 POU4F3 MIR3687 CGN EGR4 ANKK1 TEX19 ALKAL1 NYAP1 BCHE RAPH1 EFCAB13 DAB1 EYA1 HOOK1 BEND4 POPDC1-AS1 TRH CYP3A43 BAALC PRODH LGMN OR5K2 PDGFRA
KCNJ9 NAP1L3 RASEF BCL11B GRIA4 LOC100286979 MIR137 MIR500A OR5AU1 BTG4 TCF7L1 PRR23C MT1B DCLK2 ACP7 ADAM11 SYTL5 CDC14B ANKRD30B ARHGEF37 TMPRSS12 PGAP4 GLIS3-AS1 FOXB2 MACROD2
FGF2 THBS2 KIAA1217 AQP10 RCAN2 CDH11 GFPT2 CYP2S1 CCDC74B KIF21A ZNF890P COL11A1 ARHGAP8 LHFPL3 MDGA1 WDR38 IL13RA2 GPR39 OR56A1 COL26A1 MIR125B1 ADAM32 SH3GL2 HUWE1 LINC00421
RBPMS AIRE SIM1 ISYNA1 KBTBD12 LOC149773 LRRC56 CR1L KIAA1549 TFAP2D LIMS2 SPO11 SYT14 TUBB3 ASTN2 DUSP4 NOTO FRRS1L BSN-DT FEV DOK1 MFSD6 INSM2 CNTNAP4 ARHGEF16
SEC14L4 TRPC7 MIR4299 DIRC3 LOC285484 KY DACT2 CFTR CNN3 HTR2C FSTL1 DNAH2 OTC LY6E CALB1 CLVS1 REEP2 SCTR FREM2 ACOT12 GAL GALNT14 LOC388630 SLCO5A1 LMO1
LINC-PINT NEBL PPP1R3C TTC39A MIR31HG IDO2 DTX3 THRB TMEM125 RSPO1 BCL2 DLGAP1 LHFPL6 TBR1 PTPRR MPP3 ZNF415 CELF5 GPRASP3 FOXL2 FRMPD1 POU2F3 KRT39 PKIA S1PR1
DPYSL3 BSN LOC441461 CTHRC1 RIPPLY2 RASGRF2 RNF112 PPFIA4 SEMA5A LOC644554 GGTA1P FKBP1B KLHL4 DRD5 LPIN3 ADGRL2 PLPPR4 SLC22A20P CCK TSLP TFAP2B SMCO3 PATJ NMUR1 GDF7
PEAR1 MEX3A COLEC11 CHRM2 CCDC198 TMCC3 C14orf39 OVOL2 CLEC3B GRID2 CLTRN MIR216A GNA14 ANGPTL4 PCDHA5 STMN2 LRFN5 FAM153CP AMIGO1 NKD1 PLEKHG6 BDKRB1 VSIG1 CRISPLD1 FOXH1
PCDHB5 TEAD2 PCP4 NKAIN4 BARHL1 PF4V1 EFS OSMR TRIL DNAH11 DNAH14 ADRA2A RBPMS2 NALF1 NR3C2 MAGI2 MOCOS FRAS1 C3orf80 ZNF804B TNS4 SPX ELAVL4 C8orf34 ALG13
SYNPO2 CCDC172 FCAMR MARVELD3 KCND2 HTR3C F2RL1 SNORD113-7 ACD TACR1 DHRS3 BMPER SEZ6L2 ELN PTCH1 TNK1 TET1 LOC100132146 RHOD PAX4 TUT1 STK32C KCNV1 ZSCAN1 SEPTIN4
ADAMTS15 DOC2A ENTREP1 COL13A1 LCE2B ITK MIR3150B ACOXL HSF5 LOC340037 OTX1 TNFRSF25 RAD51AP2 ACTL9 RAX CBLC SLC30A4 CCNA1 CREB3L1 SCG2 ABCG4 IL17C NT5E ANGPTL2 LMCD1
NKAIN1 RPSAP52 SLC6A9 AK7 SEMA5B TRPM3 FHL5 EPHA5 GRIK2 CECR7 ZNF423 RBM46 GRIA3 TMEM35A SULF1 GPR139 CA10 SPSB4 GOLM1 LINC02897 GUCY1B2 REEP1 PAX8 SNAI2 MLLT10P1
CRY2 HHIPL1 CDO1 POPDC3 ASB16 FAM156A GAS2 SNAP91 LOC389458 LOC402160 CYP39A1 OR10G3 STC2 MDGA2 CCN1 CD6 MIR7-3HG MRAP2 SLC52A1 ARHGAP29 DUOX1 KLK13 MTARC2 EGLN1 LHX8
EBF3 AIFM3 AADAT CR2 ROBO1 SP7 NECTIN3 MYL9 LOC284801 TBXT NTS MYRF FLJ46300 PCDHB19P IGF1 CPZ ERCC6 RMST RADX SLC29A2 KRTAP12-2 PAK6-AS1 ELOVL6 ESX1 VWC2L
CHRNE MRGPRX2 BRINP2 AP3S1 SLC5A8 SLITRK1 PRNT KCNH7 LOC100128076 PHEX LOC643542 PLEKHB1 LDOC1 IRS4 LOC100507064 IZUMO2 C8orf48 SLC22A10 TM4SF18 OCSTAMP CAVIN1 FABP3 SPMIP7 BMERB1 NHLH2
GPR161 C7 DMBT1 BNC2 THY1 ATP8B2 IFITM3 C2orf72 CCDC166 KLK9 RAB9A COL4A5 FBP2 GPSM1 ASIC1 SEMG1 MYOM2 KCNA10 SLN LOC84989 SLC5A5 ZNF385B JPH4 TNC ADARB2
NID2 GPR6 PLEKHH1 CALCA DMRT2 PCDH10 RIPK3 AHNAK2 HMCN1 LOC100289473 NPNT LOC100131551 SFTA1P LOC200726 SOX9 SMIM11 ELANE LOC400550 NCKAP5 PLEK2 TCF15 OTOP3 LINC02908 LOC644248 CRIM1
NXNL2 NTN3 TCEAL3 VSTM5 FER PTGER1 RLN1 JAKMIP2 ADAMTSL3 CAMK1G PTGR1 ZAR1 UPB1 KEL GPR37 STMND1 PDZK1IP1 SNTG1
